bZIP6 (AT2G22850)
Arabidopsis thaliana, AGRIS AtRegNet

Confirmed direct targets, PMID 25533953 (1):
- REV (Homeobox-leucine zipper family protein / lipid-binding START domain-containing protein)
